abnormal heart right ventricle outflow tract morphology
Mus musculus (genes given as human orthologs), Harmonizome dataset MPO Gene-Phenotype Associations

any structural anomaly of the anteriosuperior, smooth-walled portion of the cavity of the right ventricle, beginning at the supraventricular crest and terminating in the pulmonary trunk (Mammalian Phenotype Ontology, MP_0010428)

Link: http://www.informatics.jax.org/searches/Phat.cgi?id=MP:0010428
Set type: phenotype
Association: gene-phenotype associations from phenotyping studies of knockout mice
Measurement: association by various assays depending on phenotype

Genes (34):
TGFB2 EFNB2 HOXA3 CC2D2A CXCR4 HBEGF PLCE1 GJA1 ACKR3 PHC1 TRIP11 NTF3 MOSPD3 TFAP2A ZFPM2 ADAM17 HHEX GATA4 HSPG2 CPLANE1 MEGF8 MYH10 DOCK1 FGFRL1 WDPCP
ADAM19 FUZ HECTD1 PDLIM3 NFATC1 FOXC1 HEY2 SMAD6 NTRK3
